Organism: Homo sapiens
Source: DSigDB
Evidence: approved drug, PubChem bioassay activity

Targets (1):
- MAOB (monoamine oxidase B)

Compound: Rasagiline mesylate
